uridine nucleosidase activity
Escherichia coli K-12, Gene Ontology annotations

Catalysis of the reaction: H2O + uridine = ribofuranose + uracil.

Identifier: GO:0045437
Synonyms: uridine hydrolase activity
Parent terms: is a ribosylpyrimidine nucleosidase activity
Aspect: molecular function
Evidence codes: IBA biological aspect of ancestor; IDA direct assay; IEA electronic annotation; IMP mutant phenotype

Genes annotated directly (3):
- rihA (pyrimidine-specific ribonucleoside hydrolase RihA): enables, IMP PMID:11027694; IDA PMID:16411753; IEA; IBA
- rihB (pyrimidine-specific ribonucleoside hydrolase RihB): enables, IDA PMID:15130467; IBA; IEA
- rihC (ribonucleoside hydrolase RihC): enables, IDA PMID:16027052; IBA; IEA
